Organism: Homo sapiens
Source: Harmonizome dataset GO Molecular Function Annotations
Set type: molecular function
Association: gene-molecular function associations from curated gene annotations
Measurement: association by literature curation

Genes (7):
- ADH4 (alcohol dehydrogenase 4 (class II), pi polypeptide)
- ALDH1A3 (aldehyde dehydrogenase 1 family member A3)
- ALDH2 (aldehyde dehydrogenase 2 family member)
- ALDH3A1 (aldehyde dehydrogenase 3 family member A1)
- ALDH3A2 (aldehyde dehydrogenase 3 family member A2)
- ALDH3B1 (aldehyde dehydrogenase 3 family member B1)
- ALDH3B2 (aldehyde dehydrogenase 3 family member B2)

Gene set: aldehyde dehydrogenase [nad(p)+] activity
Link: http://amigo.geneontology.org/amigo/term/GO:0004030
